Organism: Homo sapiens
Source: miEAA, miRTarBase mature

microRNAs (33):
- hsa-miR-942-5p
- hsa-miR-1237-3p
- hsa-miR-5193
- hsa-miR-6792-3p
- hsa-miR-6515-3p
- hsa-miR-4768-5p
- hsa-miR-519a-5p
- hsa-miR-1236-3p
- hsa-miR-4691-5p
- hsa-miR-520c-5p
- hsa-miR-8067
- hsa-miR-518f-5p
- hsa-miR-6508-5p
- hsa-miR-1248
- hsa-miR-6817-3p
- hsa-miR-518d-5p
- hsa-miR-660-3p
- hsa-miR-6833-3p
- hsa-miR-1238-3p
- hsa-miR-670-3p
- hsa-miR-6749-3p
- hsa-miR-6873-3p
- hsa-miR-522-5p
- hsa-miR-7110-3p
- hsa-miR-519c-5p
- hsa-miR-518e-5p
- hsa-miR-6868-3p
- hsa-miR-519b-5p
- hsa-miR-523-5p
- hsa-miR-5197-3p
- hsa-miR-4777-5p
- hsa-miR-627-3p
- hsa-miR-526a-5p

microRNA set: PPP1R3E
